HIBADH (Homo sapiens): relations recorded in curated interaction databases

HIBADH interacts with ACAA2 (BioGRID) [PMID 31536960]; ACE2 (BioGRID) [PMID 36057605]; ADAM33 (BioGRID) [PMID 32296183]; AGTRAP (IntAct/BioGRID) [PMID 32296183]; AIG1 (IntAct/BioGRID) [PMID 32296183]; ALDH1B1 (BioGRID) [PMID 26344197]; ALDH6A1 (BioGRID) [PMID 26344197]; AMELY (IntAct/BioGRID) [PMID 32296183]; AQP3 (IntAct/BioGRID) [PMID 32296183]; ASGR1 (IntAct/BioGRID) [PMID 32296183]; ATF6 (BioGRID) [PMID 31536960]; ATPAF1 (BioGRID) [PMID 31536960]; BCAT1 (BioGRID) [PMID 31536960]; BRCA1 (BioGRID) [PMID 22990118]; C1QBP (BioGRID) [PMID 31536960]; C2CD2L (IntAct/BioGRID) [PMID 32296183]; CDK7 (BioGRID) [PMID 36042349]; CDS2 (IntAct/BioGRID) [PMID 32296183]; CES2 (BioGRID) [PMID 33961781]; CHCHD4 (BioGRID) [PMID 31536960]; CLEC2A (IntAct/BioGRID) [PMID 32296183]; CMTM7 (IntAct/BioGRID) [PMID 32296183]; CNIH2 (IntAct/BioGRID) [PMID 32296183]; COMT (IntAct/BioGRID) [PMID 32296183]; CRELD1 (BioGRID) [PMID 33961781].
HIBADH interacts with CTSA (BioGRID) [PMID 32296183]; CUL4A (BioGRID) [PMID 32235678]; DAPP1 (BioGRID) [PMID 33961781]; ECM1 (BioGRID) [PMID 33961781]; EFNA5 (IntAct/BioGRID) [PMID 32296183]; ELAVL1 (BioGRID) [PMID 19322201]; EPHX2 (BioGRID) [PMID 31536960]; ERMP1 (IntAct/BioGRID) [PMID 32296183]; FASTKD3 (IntAct) [PMID 20869947]; FDPS (BioGRID) [PMID 31536960]; GOSR2 (IntAct/BioGRID) [PMID 32296183]; GPX1 (BioGRID) [PMID 31536960]; HEXA (BioGRID) [PMID 31536960]; HOMER3 (HPRD) [PMID 16189514]; HSCB (IntAct/BioGRID) [PMID 28380382]; IMPDH2 (BioGRID) [PMID 31536960]; KIF14 (BioGRID) [PMID 31586073]; KPRP (BioGRID) [PMID 33961781]; LDHA (BioGRID) [PMID 31536960]; MAL (IntAct/BioGRID) [PMID 32296183]; MAPKAPK2 (BioGRID) [PMID 35831314]; MAPT (IntAct) [PMID 35063084]; MCFD2 (BioGRID) [PMID 31536960]; MDH1 (BioGRID) [PMID 26344197]; MGME1 (BioGRID) [PMID 33961781].
HIBADH interacts with NDUFB11 (IntAct/BioGRID) [PMID 32296183]; NENF (BioGRID) [PMID 31536960]; NPEPPS (BioGRID) [PMID 31536960]; PAEP (IntAct/BioGRID) [PMID 32296183]; PDXK (BioGRID) [PMID 26344197]; PGAM1 (BioGRID) [PMID 35831314]; PLN (IntAct/BioGRID) [PMID 32296183]; PRAF2 (IntAct/BioGRID) [PMID 32296183]; PTCH1 (IntAct/BioGRID) [PMID 32296183]; RNASEH1 (BioGRID) [PMID 33961781]; RTP2 (IntAct/BioGRID) [PMID 32296183]; RYBP (IntAct/BioGRID) [PMID 34316702]; SCARB2 (IntAct/BioGRID) [PMID 32296183]; SEC22B (IntAct/BioGRID) [PMID 32296183]; SERPINF2 (BioGRID) [PMID 33961781]; SFT2D2 (IntAct/BioGRID) [PMID 32296183]; SNORC (IntAct/BioGRID) [PMID 32296183]; SNTG1 (BioGRID) [PMID 33961781]; SOD1 (BioGRID) [PMID 26344197]; SPARC (BioGRID) [PMID 31536960]; TES (BioGRID) [PMID 35831314]; TFRC (IntAct/BioGRID) [PMID 32296183]; TM6SF2 (IntAct/BioGRID) [PMID 32296183]; TMEM14B (IntAct/BioGRID) [PMID 32296183]; TMEM222 (IntAct/BioGRID) [PMID 32296183].
HIBADH interacts with TMEM60 (IntAct/BioGRID) [PMID 32296183]; TMEM86B (IntAct/BioGRID) [PMID 32296183]; TRIM63 (BioGRID) [PMID 15967462]; TRIM67 (BioGRID) [PMID 36215168]; TXNDC17 (BioGRID) [PMID 35831314]; UBIAD1 (IntAct/BioGRID) [PMID 32296183]; USP1 (BioGRID) [PMID 35271311]; VAMP2 (IntAct/BioGRID) [PMID 32296183]; VAMP5 (IntAct/BioGRID) [PMID 32296183]; YWHAB (HPRD) [PMID 15324660]; YWHAE (BioGRID) [PMID 31536960]; YWHAQ (BioGRID) [PMID 31536960]; ZFPL1 (IntAct/BioGRID) [PMID 32296183]; ZNF692 (IntAct/BioGRID) [PMID 28514442, 33961781].